ISONIAZID
Homo sapiens, Harmonizome dataset DGIdb Drug Targets 2026

Link: https://dgidb.org/results?searchType=drug&searchTerms=ISONIAZID
Set type: drug
Association: protein-drug associations by data aggregation and curation
Measurement: association by data aggregation

Genes (11):
ASTN2, DUX1, INHA, HLA-DPB1, CYP2B6, HLA-A, HLA-B, NR1I2, CYP2C9, CYP1A2, CYP3A4
